Relations of Homo sapiens GABBR2 in curated interaction databases, through Pathway Commons

GABBR2 interacts with AKT1 (BioGRID) [PMID 15905570]; ATF4 (BioGRID/HPRD) [PMID 11087824]; ATF5 (HPRD) [PMID 11087824]; CASR (BioGRID) [PMID 17591780]; CERS2 (IntAct) [PMID 20195357]; DDIT3 (BioGRID) [PMID 16081421]; DRD2 (IntAct/BioGRID) [PMID 28298427]; GABBR1 (BIND/IntAct/DIP/BioGRID/HPRD) [PMID 9872316, 10075644, 15660124, 16724110, 24305054, 24658140 and 5 more]; GLP1R (BioGRID) [PMID 23864651]; HTR1A (BIND/HPRD) [PMID 11854302]; KCTD12 (BioGRID) [PMID 23996491]; KCTD16 (BioGRID) [PMID 30971491]; NSF (IntAct/HPRD) [PMID 16724110]; RADX (BioGRID) [PMID 33961781]; RNF170 (BioGRID) [PMID 33961781]; SH3GL3 (IntAct/BioGRID/HPRD) [PMID 16169070]; TACSTD2 (BIND) [PMID 15660124]; TAMALIN (HPRD) [PMID 11850456].
GABBR2 is in a complex with GABBR1 (IntAct/CORUM) [PMID 9872316, 14681455]; HTR1A (CORUM) [PMID 11854302].